HAND1::TCF3
Mus musculus, Enrichr library JASPAR PWM Mouse 2025

Set type: genes with a predicted binding motif of a transcription factor near the promoter
Resource: https://jaspar.elixir.no/

Genes (2500):
Agtr1a, Tbpl2, SMIM47, SLC22A9, Gadd45g, Nagk, Adap2, Rgs9bp, Mmachc, Smim46, Obscn, Trim52, Clasrp, Ssc5d, Slc4a3, CES3, Fgf22, Mecr, Dspp, OR56B4, Ifi211, Eppk1, Lrrc10, Smim12, Lrch1,
Pdzd2, Enpp2, Setd4, Gzmb, Insl5, CES2, Mrpl24, Ntan1, Ntf5, Acad9, Tpmt, Rnd3, Xtbd1, Ccbe1, Amhr2, Cdk10, Alkbh5, Cfp, Triml1, Tbx4, Lrfn4, Tmem131, Grk1, Aurka, Enthd1,
Vezf1, Bcdin3d, Zmat2, Spryd4, Rwdd3, Rnf212, Havcr1, Ednrb, Aldh1l2, KRTAP4-12, Clec10a, Gdf5, OR8G5, Gstm3, Ptbp1, Il31, Hoatz, Dpy30, Klhl31, Egfl7, Cdc42ep1, Cox19, Vdac2, Myo3a, Atp2b3,
PRDM7, Gpr146, Plscr1, SFTPA2, PCDH11Y, Zfp354b, Fgf1, Atxn10, Bhlha9, Cldn4, Rbp3, Dctpp1, Oas1b, ZNF180, Cdk7, Stat4, Sbno2, Vhl, Hsbp1, Armc1, Or10a3, Axl, Ptpn1, Pdp2, N4bp2l1,
Ccn4, Blnk, Lox, Acbd7, Gps1, Syce1, Orm2, Gal3st3, Fam169a, Ryk, Ube3a, Cep85, Spocd1, Ahcy, Vpreb1a, Mknk1, Rars2, Pon3, Ghsr, Atp1a4, Nsa2, Crip2, Gpr83, Cc2d2a, Prdx5,
Apoa1, Satl1, Snx22, Wnt10b, Nars2, Pgap3, LRRC37A2, Unc5cl, Dnajc25, Ttc19, Capn8, Rbm10, Mageb5, Smim18, Ly6g6f, Crnkl1, Cpne2, Bpifa1, Trir, CYP4F12, Fasn, OR2T5, Actl6a, Pxk, Tmem109,
Card9, Vwa3a, Pwp1, Hnrnpc, Cacna1c, Htr1f, Dnmt3b, Tfpi, Fscn1, KIR2DL4, Gulp1, Pcdhga4, Sdha, Ppid, Hspb7, Fbxo25, Slc6a4, Klhl34, Trmt5, Mapk9, Vwa3b, ERVFRD-1, Erh, Ankrd34b, Dnah5,
Lama4, Nodal, Ell, Klk6, Zfp804a, Smim39, Abca9, Cd300lb, Lhfpl7, Togaram2, Gstcd, Tcerg1l, Map1lc3a, Cd207, Tiam2, Copg1, Tob2, Ptafr, Smarcal1, Prr30, Ifi35, Apod, CYP4F2, SLFN12L, Aoc3,
Sh3tc2, Trex2, Arl15, Plch2, SLCO1A2, Abcc6, KIAA0040, Ccdc60, Mrgprg, Il1rapl2, ZNF850, Hsd17b1, Or10g3, Naf1, CDY2A, Nabp2, Nsd1, Ppp3ca, Duoxa2, SPATA31A1, Glyat, Rnf7, Or51f2, Dclre1b, Sac3d1,
Islr2, Def6, Nrm, Hccs, Asphd1, Mogat2, Mapk8ip2, Msgn1, Inppl1, Smim30, Slc5a8, Tnrc6a, Ptcd1, Galp, Dpf2, Stard7, Mrpl37, Or51s1, Cd300lf, Gatad1, Nlrx1, Hrct1, Fundc2, SLC60A2, Adgb,
Bcl11b, Hif3a, Plppr2, Ddi1, Trim40, TRIM6-TRIM34, Lrig1, Ubxn1, KRTAP4-5, Ubr4, Lrriq3, Foxn1, Rab9, Dffa, Trip13, SLFN11, OR4X1, Frk, Ldah, Trpt1, Cyp1a2, Fam177a, Dock10, Smim38, Tmem37,
Adrb3, Plbd2, Trim54, OR5AC2, Hacd4, OR5K4, SERPINB1, Dxo, Slc35e4, Med12, Pou2f3, Xrcc1, Slc25a47, OR14C36, Guca2b, Endou, POC1B-GALNT4, Amtn, Pcdhga11, Neurod6, Emc2, Supt5, Dzip1l, Czib, Cd1d1,
Neu4, Krt32, Rbbp6, Pcdhb5, TNFRSF10D, Trabd, Dnah3, Ngf, Kcna6, Erich6, Serpinb9, Msln, Coch, Ctsg, Zfp768, Nop9, Ttpa, Svep1, Gnal, Crebzf, Ccna2, Rmdn1, Arel1, Mindy4, Bend5,
Ghitm, Cd59a, Fbln5, Kel, Arb2a, Stk4, Or2at4, Mpp4, Emc9, Ropn1, Nek4, Elovl7, Tyrobp, Lrrtm4, Tnnc2, Grep1, Fam149a, Sectm1b, Bcl2a1a, Inca1, Kynu, OR4X2, Plaat1, OR7G2, Asah1,
Il9r, Pi15, Itm2b, Gdnf, Cldn7, Abhd5, Timm50, Msantd5, Ptpn6, Lhfpl5, Ubac1, Cib2, Unc45b, Tmem176a, Tepsin, Gpr171, Duox2, Epha5, Slc36a3, Gmpr2, Ip6k3, MZT2B, Cct4, Fam174b, Cdc42ep5,
Or11h4, Slc25a5, Ltb, Cldn12, G0s2, Trim72, Agtpbp1, Grk5, Pdzk1ip1, Fanca, Tbx6, Tmem215, Cldn19, Mavs, Cep55, Or8b8, Slc1a3, Slc35f4, KHDC1L, Taf7l, Arfgef2, Tenm4, TAS2R14, Pcbp3, Ubxn10,
Rab11fip3, Amacr, Trp53inp2, Shkbp1, Soat2, Cx3cl1, Ddx42, Rhbdl2, Per2, Coasy, Dera, Lrrc55, Tasl, Ccdc38, Avpr2, Nubpl, Doc2a, Kcnk15, Pik3ap1, Il10, Cdca7l, KIF4A, Spint2, Gas7, Cisd3,
Hrh3, Nmral1, Cenpo, F2rl3, Cd84, Tbx5, Jrkl, Clic3, Hoxb5, Epha2, Myl9, Matr3, Nkain1, Rnf41, Fhip2b, Tstd1, Rabep1, Nxf2, ZNF446, Lipt2, Zhx2, Hmmr, Upf1, MIURF, Srms,
Cdkn1b, Sstr3, Glipr1l1, Foxa2, Gmps, Uchl3, Apold1, CST9L, Pgf, Ddb1, Hspa12b, Efna2, OR51T1, Rhot1, Adgrg4, Ppfibp2, Krt20, Sirt4, Atf7ip, Kcnj6, ZNF747, Kcna4, Abca13, Snrpa1, Or51q1,
Sct, Cend1, Ift70b, Aebp1, Rcvrn, Il18, Tcn2, Cenpf, Steap3, Tex13b, Aqr, Dennd1c, AKR7L, Scgb3a2, Ccl17, Zfp36l1, Adgrf4, Elf3, Or4c11, Gata3, Scyl3, Rgs19, Mrps27, Gba1, Tctn2,
Slc29a3, Rhpn1, Mga, METTL2B, Tmem247, Mpzl2, Nup42, Atat1, Or9i1, Kcna2, Macrod2, Efcab9, Agbl1, Ppp1r11, Llph, Igsf10, Itpripl2, Gsdma, Sema4a, Necab2, Pcsk1n, Aamdc, Rgs10, Casp8, Tyk2,
Senp7, Pdhx, Tspan18, Or52r1, Ccdc88b, Drc11l, Mex3b, Dnajb2, Elf5, Potefam1, Timm22, Arhgef19, Gjc2, TAAR8, Gprin1, ZNF34, Calhm2, Rfk, Slpi, Gstt4, Pygo2, Popdc3, Lonrf3, H2ab2, H1f7,
Prps2, Or8a1, Zglp1, Ndufb10, Scrt1, ALPP, Pknox2, Trpc5os, Col1a1, Pirt, Ahcyl2, Dpm2, Notch1, Tnfrsf21, Gpr143, Pcdh20, Aadacl4, Pclaf, Il5ra, Fam20a, Zc2hc1b, Arhgef38, Prph2, Arl4d, Prss33,
Dph5, Daw1, Cd27, Snx20, Sertad1, Specc1, Gnat1, Dcn, Maff, Ptpmt1, Gpd1, Pdcd2l, Ppp1r9b, Klf15, Endog, Mmp13, Mrgprx1, Krt33a, Engase, Tmem203, Sack1a, Mageb6-ps, Kdm4c, Kif26b, Rbm8a,
Fpgs, OR2AP1, Col18a1, Gnb3, Usp49, Tmem81, Cyp2e1, Hs3st5, CNTNAP3C, Slc15a3, Micall1, Ube2s, Cacnb3, Rpp25, Loxl2, Tmem176b, Srpra, Dkk1, Hid1, Taf9, Sost, Nlrp1a, Mest, Gnai2, ZNF878,
Zbtb39, Syngr2, Inpp5j, Dusp15, DEFB118, Pon1, Otub2, Knstrn, Erlin2, Tex48, Iqsec2, CYP2A7, Il17b, Foxi1, Fcf1, Lnx1, Echdc2, Ppfibp1, RNASE7, Rcor2, Itgb5, Spag8, Tmt1b, Brd9, Cnksr1,
LOC107987479, SERHL2, Spns1, Yipf2, Mroh1, Fbxl5, Ikzf1, Ccpg1, Lmo2, Selplg, Spata6, Shisal2b, Hspa1b, Epx, ZNF44, Pomgnt2, F8, Eif4a3, Slc6a12, Cfap44, Myorg, Tmem26, Ugt1a7c, Rnf183, Zbtb7a,
Slc25a43, Tsc1, Klrb1, Nat8, Eif4g3, Dok4, Cyp26b1, Itih4, Ctps2, Il18r1, TGIF2LY, Gnl2, Ramac, Sh3rf3, Drd1, Slc11a2, Tfcp2l1, Taf15, Itgal, Sh2d2a, Lypla2, Sema5b, Nudcd3, Ttc6, Neu3,
Dph7, Pcdh9, Gapdhs, Kcna10, Arpc2, Ccdc27, Cd300c, Gpr161, Ccl19, Lpar6, Mmp25, Tbata, Qrich1, Ano7, Capn9, Arhgef15, D130043K22Rik, Evl, Dyrk1b, Asb17, C1qtnf12, Ggt5, Icosl, Tnmd, Pik3c2b,
Amz1, Rmc1, Pofut2, Bpi, Itga6, Tbc1d17, Cldn9, Or8b3, Asdurf, Hdac8, Gfpt2, Reck, Pdcd6, Trp53rkb, Map2k7, Dnase1l2, Pagr1a, Tmem270, OR4A16, Mmab, Mdc1, Slc51b, C1d, Spg11, Champ1,
Pla2g2c, Ush1c, Chchd4, Birc7, Tmem156, Hipk4, Misp3, Pcsk2, St6gal1, Sowahb, Il1rap, Cul5, Ccl20, Ngly1, Masp2, Pole3, Zscan10, Glyctk, Sez6l2, Hpgd, Wdr33, Fam217a, Ehf, Creb1, Eps8l3,
Ric1, Bpifb3, Mab21l2, Ascl3, Rpl13a, Trmt10b, Ttll8, Pcbd1, Fpgt, Ndufa12, Zfhx3, Orc3, Zp4-ps, SERPINA1, Trpv5, Fcer2a, Etfdh, Krt25, Cd200r1, Vps13d, KRTAP13-3, Mpnd, Arhgef10, Cxxc5, Nanos3,
Cdk18, Sox10, Unc13b, Kctd11, Tmem220, Afap1, VN1R4, SLX1A, Otud1, Ndc1, Pcdha3, Ercc5, Myh11, Smco1, Capza1, Zfp598, Clec5a, CLCA4, Larp6, Tpsg1, Dennd2d, Rmnd1, Tceal6, Casp12, Sema3b,
Polr2c, Spaca7, Spop, Rad51, Tnfsf8, Dnah1, Pdzd9, Pltp, Cysltr1, Frmpd2, Amt, Nlrp3, Fgf21, Ptx4, Txnrd1, H2bc13, Cfap141, Yipf5, Mbnl2, Stard8, Dtx3l, Colec10, TAS2R7, Pkd2l1, Acap1,
Fscn3, Lxn, Tmem256, Prelid1, Chmp1a, Muc5ac, Wnt5a, Stoml1, Bzw1, OR10AG1, Thbd, Abhd12b, Pttg1ip2, Ppig, FAM47E-STBD1, Bckdhb, MRFAP1L1, Islr, Or5m3, L1cam, Rpp30, Kif1c, Spcs3, Armh2, Lrrc2,
Frat1, B4galnt1, Cdc5l, Dhrs1, Sqle, Rps2, Alad, Elavl2, Arhgap40, Mnd1, Kics2, HLA-DQB2, Arhgap18, Zfp647, Sema4f, Tmem40, B3gnt4, Pgm2, Rtp2, OR5F1, Olfm3, Gpt, Col27a1, Gmfg, Or4e1,
Timm29, Glmn, Arsi, Sohlh1, Mcl1, Tmem86a, Slc34a3, Sidt2, SERPINB3, Uap1l1, Gas6, Tmem239, Patl2, Pde3b, Erln, Sp9, Henmt1, Wnt8a, Rnf122, Tmem145, Acvr2b, Etfrf1, Sprn, Dcaf12l2, Tlcd3a,
Il36rn, Zkscan4, Zbbx, Gramd1b, Lama2, Fbxl17, Gldn, Ngdn, Tmem219, Rtf2, Cfap91, Cpa2, Tubg2, Trim50, Ccdc127, Slc25a23, Slc22a5, Chrnb4, Folh1, C1qtnf1, Vnn1, Ncmap, Cd151, Casp3, Adam21,
Or52a5, Cfap36, Farp1, Pomt1, Glmp, Adat1, DHRS4L2, Il11ra1, Teddm1a, Atp13a3, Tceanc, Arpc1b, Ankle2, Tmem72, Capns1, Dnase1l3, Fads2, Qars1, Map3k21, Surf6, Sirt2, Caprin1, Ooep, Efr3b, Mdfic,
Clybl, Krtap27-1, Ntsr2, Rbbp9, Rps23, Lrrc30, Srebf1, Cd55, Mrto4, Catsperh, Ttc39a, KRTAP10-11, Mlkl, Dnah12, Mfsd6l, Neurl3, Pcdh15, Osbpl10, Shprh, Plaat3, Akip1, Serpina9, Trim27, Txnl4b, Rnft1,
Foxf2, Haus8, Scart1, OR8G3, Slc33a2, Metap1d, Slc35a2, Liph, Bpnt1, Ccdc28b, ZNF845, Sgo1, OR52E6, Rnf11, Lrriq1, Krtap3-3, Dsg1a, SSX4B, Saxo3, Ccdc154, Il1r1, FPGT-TNNI3K, Ces1g, Dab2ip, Slc66a1,
Senp2, Grxcr1, Ankrd31, Them6, Chia1, Sec24c, Rasgef1a, Whamm, Chchd3, Crabp2, Fzr1, Tgm3, Dynll1, Acta2, Bricd5, Hdac2, Arhgef7, Sh3bgrl, Aloxe3, Ntmt1, Lrfn3, Litaf, Ppp4r3c1, Scaf1, Mpg,
Fcrl1, Tmem107, Gimap5, Pdzd11, Dbx2, Nccrp1, Pcm1, Slfn5, Rhoc, Hsd3b1, Cngb1, Pyroxd2, Cer1, Hdac4, Sgsm3, Crhr1, Srrm2, Hc, Pth1r, Scube2, Or4c15, Cfb, Clpx, Npc1l1, Slc16a2,
Anxa9, RSPH3, Saxo6, Smim14, Ctbs, Cd247, Cby2, Snupn, Kctd14, Plcd1, Rab11a, Zscan22, Bhmt, Pomc, Inhbc, Dync1li1, Tmem61, Mrps26, Mael, Sema6c, Spaca9, Slc25a21, Ecscr, Dclk1, Psme2,
ATP5MGL, Triqk, Elmo2, Nek8, Zfp579, Prr5, Wtip, Or6b3, Nup50, FAM9B, Redic1, Tyrp1, Fabp7, Epha3, Bmp10, Cd244a, NUTM2F, Ntrk2, Rnf138, Trmt2b, Pdgfrb, Klhl2, Plk5, Krtap11-1, Pla2g1b,
Gmip, Osbpl5, Cfap251, Ptges, Dusp13b, Plb1, Casr, Ppil2, Aldh3b2, Ube2q2, Pno1, Lrmda, Tnfrsf1a, Cops3, Nsmf, Trpv3, Depp1, Iqcb1, OR4C16, LOC112694756, Adamts13, Upk3b, Pgghg, Npff, Brme1,
Plpp4, Lipe, Ciroz, Coro6, Tcea1, Zgpat, Churc1, Bmp5, Coxfa4l2, Dct, Cfap161, Tarm1, Wfdc2, Srprb, Ldb2, Tlcd5, Tpcn2, Ugt1a6a, Plau, Wnt3, Hoxb1, Or10x1, Bola3, Slc8a1, Sap30,
Cyb5r4, Dhx38, Tacr2, Ifna7, Ddx50, CEACAM21, Cdhr2, Kcnmb3, Dennd6b, Inip, Rad51ap2, Washc3, Tedc1, Mrpl13, Lhx3, Parp3, Slc35g2, Cib4, Sec14l2, Majin, Spam1, Dnaaf2, Tesc, Klhdc7a, Polr1d,
Gnmt, Zkscan1, Adck5, Immp2l, Krt23, Lgals3, Kcnj10, Trim62, DYNLT1, Pik3r6, Tectb, Phkg2, Btrc, CYP2J2, Cnih4, Whr1, Erp27, Hnf1a, Tlr8, Smarca1, Rdh11, Klk4, Nbr1, Gpr119, Leap2,
Blm, Pinlyp, Ttc33, Itm2c, Prl, Ms4a10, Dpep2, Thnsl1, Dnajc3, Fbxo27, Vps53, Diras2, Dus2, Rimbp2, Mfsd11, Ccdc136, KRT6C, Sh2b2, Vps72, Ptpra, Cyp11a1, Spsb2, Gpsm2, Fmnl3, Hcst,
Sapcd2, Spz1, Dcph1, Camta2, Apol7a, Dhcr7, CDK11A, Carmil2, Ttf1, Usp11, Trim43b, Zdhhc6, Il9, CTAGE9, Nhlrc2, Masp1, Sdr42e2, Nap1l5, Exd2, Nav1, Ppt1, Ythdc2, Stard10, Syngap1, Stab2,
Ppm1b, Agmat, Ampd3, Adm, Fzd6, Xbp1, Cwc22, Bdkrb1, Klrc1, Men1, Gpr37l1, Lpin1, Clcnka, C1s1, Filip1l, Tmem114, Il11, Impact, L1td1, Npr2, Cdk4, Ints3, Ambp, Nup37, Efemp2,
Tspan4, Pigr, Bcl11a, Lefty1, Adad2, Dusp12, Acot7, Slc25a29, Kctd17, Bmp3, Necab1, Sv2a, Bdh1, Slc1a5, Zdhhc19, Pipox, Gpr6, Krt77, Vma21, Or51b6, Obp2b, Enpp7, Awat1, Plbd1, F12,
ZNF174, Gng12, Cdhr4, Tgm5, Gjb5, Syn3, Cacna1d, Tmco6, Zfp46, Zfp106, Ctdsp2, Zfp668, Larp1, Ncapg, Gbp4, Or1d2, Hsd11b1, Spata25, Slc25a41, OR7A17, Slc6a5, Zfp385c, Plppr3, Tmem186, Nudcd2,
Peli3, Ubl4a, Creb3l3, Grin3a, Cox8c, C8b, Fzd8, Trmu, Ghdc, Arpp19, Tspan10, Acaa1a, Arid3c, Tnfsf12, Cabp4, Tal2, Rab9b, Mpeg1, CLEC18C, Fbxl15, Krt26, Lcat, Cdipt, G6pc1, Nprl2,
Gadd45b, Chrna5, Prss58, Or2y1, Pla2g5, Elfn1, Svil, Trpm5, Dbx1, Sofu1, Psmd2, Cd300ld, Cnga2, Lcn2, Tdp2, Esyt3, Or6c74, Hyal4, Cadps2, Myo5c, Il15, Galnt6, Nppb, Neurog3, Fam229a,
REG1B, Entpd8, Fbf1, Mmp19, Bbs2, Krr1, Or52n2, Inhca, Hpx, Hsd11b2, Ugdh, Myo3b, Agbl2, Fgd5, Gtf3c3, Mnmip1, C1ra, Faim2, Hagh, Ccl28, Apom, Rbis, Or4a47, Gltp, Pum1,
Rnf227, Gabrb3, Dolpp1, Tmem89, Sec62, OR4C45, Ppp1r21, Irak2, Gfus, Lgals12, Tmc5, Dennd2b, SERPINA3, Sar1a, Jkamp, Phyhd1, Metap2, Atg7, Degs1, Gopc, Il24, Gkn1, Banp, Trim69, Fbxw20,
Aarsd1, Fbxl22, Clptm1l, Tssk3, Rpl29, Ggcx, Piwil2, Tmem35a, Slfn14, Slc35c1, Rbmxl1, Gnpda1, Trim33, ZNF724, Fto, Itga9, Alyref, Hsd17b13, LILRB5, Krtcap2, C1qtnf5, Slc37a2, LGALS7B, Hira, Isca1,
Unc79, Rgs18, Asb8, Fyco1, Tspear, Myo15b, Nlrp4e, Ap1g2, Ptchd4, Shank2, Nicn1, Ptchd3, Zscan5b, Ackr2, L3mbtl2, FCGR2C, Prtg, Mprip, Pdpk1, Emc1, Prap1, Rab10, Primpol, Ndufb11, CALML5,
Lypd6, Abcg2, Heatr1, CTAG1B, Ift74, Slc7a8, Ceacam20, Lage3, Golga3, Irgm1, Phaf1, Ap3s2, Irgq, Zdhhc15, Casp7, Sirpb1a, Cybrd1, Krtap4-1, Ugt1a1, Mboat1, Qtrt1, Areg, Kcna7, Ift52, Cxcl10,
Ccnb3, Unc93a, OR5A2, Sgcg, Cstb, Nphs1, Smim22, Bambi, Ucn2, Il1rn, Prss2, Ackr4, Cc2d1a, Nlrp9b, Cct7, Prc1, Slc22a1, Gja10, F13a1, Tmem273, ZNF444, Fkbp8, Dnah17, Mto1, Mrps34,
Or2ag2, Cdc42bpg, Lingo3, CMTM2, Csta1, Prr18, Trit1, Tasor, Rbm25, ZNF561, Zmat4, Dusp28, OR5H15, Prps1l1, Cs, Ngef, Tent4b, Mapre1, Csmd3, HLA-DRA, Traf3ip3, Zfp12, Dnhd1, Mef2d, Gprc6a,
Cfap68, Ca13, Maob, Uck1, Fstl3, Phf11, Dytn, Dcaf10, Ctrl, FTL, Tm2d3, Mmp12, Prkcq, CCL21, Micu1, Tmem190, Rassf4, Cxxc1, Duox1, Cdk5rap1, Lamp5, Sult2a1, Xk, Acbd3, Lims2,
Cops2, Mylk, Or4k15, Slc25a16, Pla2g4f, Vps26a, ZNF429, Rhod, Adamtsl3, Ell2, Or2h1, Mrgbp, Tbk1, Yipf3, Serinc1, Zfp280d, Bloc1s1, Kmt2d, Slc22a12, Opn4, H2al3, Mcidas, Tacr1, CPHXL, Slc38a6,
Rora, Best2, Cdadc1, Catsperz, Serpinf2, Skic8, Csf2rb, Cyp26c1, Vars2, Olfml1, C1qtnf6, Rab6a, Wee1, Tekt2, Pgrmc2, LOC124905743, Armc7, Pip5kl1, Fat2, Alg2, H13, Klf8, Per1, Rfx5, Mrpl40,
UGT1A3, Ano2, Ablim3, Bcat2, Cox7a1, Ccl24, Stmn1, Aldh1b1, Snrpc, Nkain3, Fpr2, Enox1, Tirap, Hprt1, Ankrd2, Trim5, Or5d18, Dhx34, Paqr3, Gorab, Or10a2, Nedd8, Nsmce4a, Zfp775, YY1AP1,
Ubqlnl, Apex1, Ecel1, Nudcd1, Tmed8, Myo9b, Hspb3, Edn1, Fuom, Ect2l, Nkx2-3, Smim35, Nme2, OR2T7, Xirp1, Bdkrb2, Zfp428, Gga2, Fbxl12, Poli, Igfals, Ppara, Ifne, Il19, Mboat2,
Dapk2, Tatdn2, Aknad1, Wnt7b, Ern2, Stim2, Cpne4, KRTAP13-2, Glipr2, Pttg1ip, Dynlt5, Klhl32, Alkbh8, Adat3, Mcm3ap, Slc35f6, CHURC1-FNTB, Gsto2, Yipf6, Ccr1, Aurkc, Spint1, Amh, Hsd17b4, Gpr45,
Prss51, Atp9b, Slc43a3, Dennd2c, Fuca1, Syne1, Dnd1, FAM236B, Pcare, Klk1, Acsl4, Naalad2, Mea1, Mcm6, Rundc3a, Angptl4, Cpa4, Thumpd3, Cdhr5, Rpn1, Arhgap32, Gcsam, Efcab12, Txndc15, Ccdc78,
Med11, DEFB129, St3gal1, Slc25a2, Slc6a20b, Krtap5-2, Ttc23, Prr9, Tlr9, Mmp16, ARMCX5-GPRASP2, Gprc5a, Tnfsf10, PRR23B, ZNF324B, Elob, Or8k3, Hrh4, Nudt9, Agap1, Hspa1l, Srsf2, Polr1b, Zcchc13, Atp6v0a4,
Or3a1, Wbp2nl, Naa35, Tubb2a, APOBEC3H, Or10q1, Rwdd1, Med20, Tinagl1, Ctxnd2, Igf2, Pzp2, OR1A2, Cspg4, Sec16b, Dhfr, Plce1, Pmm2, Bcat1, Scnn1a, Pof1b, SLCO1B1, Fa2h, Rpusd3, Krt72,
Prrx2, Ctsk, Or2w1, Plekha4, Pcdha6, Troap, Nsfl1c, REG1A, Itga1, BUB1B-PAK6, Insl3, Pemt, Arhgap23, Hapln2, Scp2d1, Lrp12, Dmtf1, Ppm1l, Ccdc182, Ccdc9b, Adam33, Pglyrp1, Morn4, Slc11a1, L3mbtl1,
Letm1, SPINK9, Luzp2, Kars1, Usp25, Itpkc, Cpxm1, Jcad, Ptrh2, Dpt, Frrs1, Vbp1, Dio2, Or56a3, Gal3st1, Cox6b2, Rxra, SULT1A4, Sorbs3, S100a9, Clec2d, Mpv17, Rdh16, Ccdc47, Nphp3,
Sptbn5, FAM209B, Or5b3, Cntfr, Smim44, Pank2, Galr2, Fancd2os, Gp6, OR14A2, Cks1b, Sptbn2, Msmb, Cd83, Zswim7, Dnajc5, Nutf2, S100a3, Bysl, Treh, Zfp385b, Trarg1, Ttll7, Ube2a, Ciz1,
Fhl5, Acy1, Ppp1r36, Mlycd, Tnfrsf14, Purg, Cblif, Sdcbp, VN1R5, Bclaf1, Pigyl, Hcar1, Akr1b10, Ak1, Nprl3, Itih5, Dlg1, Usp50, Ahi1, Spag6, Kif11, Itga7, PPP1R2B, Lyzl6, Ptges2,
Nod1, Tsks, Plac9, Tac4, Abcg5, Astl, Trip6, Tex26, Ctu1, Map4k5, Btbd2, Atp6v0d2, Ascc2, Cdh15, Or4d10, Cd3d, Hibch, Eng, Ubac2, Supt7l, Slc29a1, Syt4, Pcnx1, Macroh2a1, Fbxl19,
Fra10ac1, Wdr20, Macrod1, Rb1cc1, Mrps10, Efcab14, Ccdc33, Mecom, Bglap, OR5P2, Zfp219, Hps1, Efhd2, Cdsn, Slc35b1, Pm20d1, Musk, Cryba1, Izumo2, Galntl6, Ptpn20, Or4s2, Smim40, Gdf6, Fkbp7,
Chd6, Nicol1, Parpbp, Ppfia3, Pou5f1, Cped1, Dpep3, Pnrc1, Myl3, Pes1, Otos, Slc38a1, Gramd4, Tmed3, Eda2r, Sgcb, Akirin2, Ggt6, Zfp74, Patz1, OR10G2, Tnp1, Ccdc30, Ticam1, CCT8L2,
Man2b1, RBMY1D, Gramd1a, Ric8b, Pxdn, Lhfpl6, Ppp1r15a, Camk2n1, Tmem248, Tmem45b, Epb41l3, Ankrd24, Accs, Slc22a13, Scd1, Osgep, Cryba2, Dlx4, Hspb2, Dglucy, Capn7, Cdx4, Nrxn3, Ankzf1, Slco4a1,
Kif21b, Gcnt4, Foxo6, Llgl1, SMIM10L2B, Tyw2, Ramp2, Trim63, Cfap73, Slc48a1, Csk, Pex2, Sytl5, Cenpa, A1cf, Mymx, Erc2, Defa6, Pgk2, Ache, Hgd, Slc28a2, Pcdha9, Rtn4r, Kif19a,
Fgfrl1, Chp2, Apbb1, Rp9, Usp30, Selenoo, Napsa, Atf7ip2, Xrn1, Ugt3a2, Maea, Mosmo, Snd1, Ttr, Jph3, R3hdm4, P4hb, Cmtm3, Tank, Pnkd, Plcb4, Lmo1, Snx31, Fate1, Cdx1,
Clcn5, Arsa, Ccl27a, Clca2, Lyl1, Camkv, Ctsf, Vamp8, Acot1, Mgmt, Mrpl55, Ahsp, Ptger4, Blvra, Ucma, Hsd3b7, Tgfb1i1, Rtp3, ZNF233, Ddx39a, Itga4, CCL23, Mrc1, A1bg, Get3,
Cracd, Ap5z1, Rnaseh1, Pde10a, SPATA31F1, Aoc1, Acvrl1, Sco2, Col5a1, Mep1b, Gpr61, Lrrc43, Urad, Dnah8, Fermt2, Soat1, Dynlt2b, C1qc, Myo1f, Crmp1, Lrrc4b, Dennd4b, Spic, Coq2, Serpinh1,
Eid2, Tbc1d14, Mib2, Tmem9b, Sos1, Smco3, Plekha6, Nedd4l, Tcf7l1, Rrad, Tmem98, Sun1, Igfbp4, Slc16a4, Ube2d1, Cavin2, Abra, Vgll4, Plac8l1, Tmem108, Gapdh, Tsc22d2, Or5v1, Sipa1l1, Hdac7,
Ccm2, Gna14, Adam12, Zfp507, Lipk, Tldc2, Ethe1, Alpk3, St3gal3, Ephx1, TCP11X1, Slc9c1, Sap130, Srpk2, Nme7, Ccr5, CLEC4C, Stt3a, Itgbl1, Plp2, Proz, DEFB132, Atg9a, Krtap29-1, Itgb4,
Prepl, Ambn, Sgpp2, Parp9, OR2A2, Chmp2a, Fhad1, LY6S, Edn2, Polr2l, Tas2r142-ps5, Uxt, Akap11, Aifm2, Ang, Lgi4, C1qtnf3, Nudt11, Afmid, Cybc1, Ccr7, Gja1, Top3b, Capn1, Ppfia4,
Atp8a2, Rab34, ZNF780A, H2ac4, Stradb, Iqcf6, Gpc3, Tor4a, Bsdc1, Ercc6, Batf3, Svs3a, Zfp575, KRTAP4-3, Spatc1l, Proc, Tgfbi, Adsl, Tex47, Capn3, Pidd1, Dzank1, Acsl6, Il21r, Ctrb1,
Igsf23, Ppp4r1, Cd38, Amdhd1, Cct8, MS4A6A, Rpl8, Gnb5, Nudt19, Ano9, Serpinb6a, Pnlip, Pex13, Ddx46, Foxi2, Rnf223, Laptm4a, Fgf23, Fbxo34, Lrrc73, KRTAP5-11, Adamts17, Or9a4, Tnip1, Tnnt2,
Ikbkg, Acd, Dnmt3l, Smim17, Ddit4l, Hexa, Xkrx, Acod1, Rhpn2, Dclre1a, Ccdc50, Ube2k, Pkn1, Fam181b, Oprl1, Acaa2, Ercc8, Selenot, Smarce1, Etv3, Ankrd23, TAS2R10, Cldn14, Selenop, Syvn1,
Ppif, CYP4F8, Fhl2, Artn, Wee2, Homer2, Pitpnm1, Arfgap3, Bltp1, Chadl, Tmem120b, Arhgap9, Snrnp35, Bcl9, Kcnd2, Nudt18, Srsf3, Setx, Keap1, Ttc39c, Treml4, Eif1ax, Desi2, Lect2, Slc39a13,
Tuft1, Or52b4, Mphosph6, Cstf1, Tpgs1, Slc25a34, Nox4, Lrrc24, Atp2a1, H4C15, Rgs5, Gga1, Trpc4, Gars1, Coq10a, Abhd16a, Col6a6, CYP4F22, Hoxd13, Calcrl, Scn10a, Uts2b, Ndufa2, Ramp3, Mysm1,
Pdlim7, Inmt, SPIN2B, Alms1, Caln1, Krt35, Paqr5, Usp19, Rph3al, Nudt22, Haao, Oser1, Hamp, Fut7, Clec1a, Prickle3, Gstm1, Dtd1, Lck, Qrfpr, Magea10, Mat2b, Tpsb2, Spmip1, Slc17a4,
Higd1b, Tmprss5, Dhrs11, Tmt1a, Zg16, Lrg1, Naa15, Zcchc12, Sycp3, Dpp7, Gramd2a, Polr3h, Tsga10ip, Septin6, Septin14, SLCO6A1, Cbr1, Tprn, Rbbp8, Prdm1, Plcxd3, Gpr139, Spem2, Gabarap, Syngr4,
Pm20d2, OR11L1, Hemgn, Krt36, Lin28a, Tubgcp3, Ear3, Tmem45a, Cd209a, Rpl3l, Nrbf2, Syt12, Pin4, Ugt2a2, Vegfd, 2510039O18Rik, Stk32a, Prm3, Slk, Or5b12, Ttf2, Cyp27a1, Gpatch1, Nme4, Vsig8,
Elp5, Iglon5, Ass1, Tk1, Swap70, Mogat1, Fkbp5, Or5an1, DGCR6L, Adamts15, Slc6a9, Gask1b, Pnma1, Cyp27b1, Prr29, Gabre, Pla2g2e, Trp53bp1, Sufu, Trappc3, RGL4, Dhtkd1, Sec14l3, Plcb3, Iqcf1,
Olfml2b, Tsg101, Mmp28, Acads, Nnt, Trak2, Cbfb, Stimate, Slc16a13, Calml3, Cnot4, Dbndd2, Tmprss13, Slc66a2, Nup155, Crisp2, ZNF345, Or51l1, Serpinb7, Zdhhc18, Bin3, Ccdc54, LOC102724652, Gmppb, Emp2,
Eva1a, Kpna1, Mcemp1, Ccl8, Mipep, Cpt1b, Bpifc, Togaram1, Rbpjl, Mtpap, Kcnn4, CLDN34, Etv3l, Atp8b2, Kng1, Depdc5, Shisa2, Rtn2, Mcfd2, Hoxa6, Ap4b1, Pbx2, Arln, Ncf2, Parm1,
Chmp5, Gfm2, Serpina6, Mpz, Slc24a5, Tlcd1, Spib, Upk2, Rnf151, Or10ad1, CYP3A5, Brca1, Galnt18, Cln8, Chrdl2, Pasd1, SETSIP, Matn2, Or51f1, Trim42, Oxct1, Cyth2, Cpne1, B3gnt6, Acot13,
Selenbp1, Cdpf1, OR7E24, PRAMEF7, Krtap16-1, Crat, Or5al1, Phgdh, Plcb1, Ccnyl1, Syt6, Atg4a, Glo1, Cx3cr1, Tbxas1, Vmp1, Runx1t1, Slc36a2, Prkrip1, Samd11, Wrn, Ogdh, Rnasek, Ifnl2, Fam3a
